# L-162,313

Organism: Homo sapiens
Source: DGIdb

Targets (9):
- AGTR1 (angiotensin II receptor type 1): agonist; GuideToPharmacology
- ATAD5 (ATPase family AAA domain containing 5): DTC
- ATXN2 (ataxin 2): DTC
- CYP1A2 (cytochrome P450 family 1 subfamily A member 2): DTC
- CYP2C9 (cytochrome P450 family 2 subfamily C member 9): DTC
- CYP3A4 (cytochrome P450 family 3 subfamily A member 4): DTC
- KCNH2 (potassium voltage-gated channel subfamily H member 2): DTC
- NPSR1 (neuropeptide S receptor 1): DTC
- USP1 (ubiquitin specific peptidase 1): DTC
